COLO 853
Homo sapiens, Harmonizome dataset Klijn et al., Nat. Biotechnol., 2015 Cell Line Gene Expression Profiles

Set type: cell line
Association: gene-cell line associations by differential expression of gene across cell lines
Measurement: gene expression by RNA-seq

High expression (981):
FNTB, BBS5, VGF, MAP3K11, CHURC1-FNTB, PGAP6, METRN, GDF15, XYLB, TBC1D10A, MKRN1, INPP5F, INCENP, POLR3K, WDR91, USP19, RAD54L2, ITGA7, THBS2, TSC22D4, VAT1, GGNBP2, UBL3, PFKFB4, BFAR,
COL9A3, ZNF697, ARIH2, USP53, OSBPL10, RAB15, PTPN23, NRP2, TUSC2, PLK3, ZNF79, SEMA3B, PLEKHB2, ZNF205, IRS2, BIN3, NPLOC4, OTUD7B, NCK2, RPS6KA5, MBNL2, PLEKHA4, ARFGAP1, IGSF8, ATP6V1F,
SLC37A3, MELTF-AS1, ZNF205-AS1, ACP5, ARPC1B, ZC3HC1, AEN, CLN8, STX3, ST6GALNAC2, LYPD1, ZKSCAN5, OPN1SW, GPRC5B, GPR39, SOAT1, EHBP1, DCTN5, FN3K, MELTF, LOC100134368, ATOSB, TSPAN14, AMDHD2, LIMK1,
RNF114, SND1, GPR161, ALDH1B1, ENO2, CHCHD3, PYGB, SLC35B4, SHC4, NCS1, TMEM115, CAPN3, GZF1, ZSCAN21, ATP6V0C, LHFPL2, PCBP4, GAS6-AS1, ATP6V1G1, CYREN, DNAJA3, FHL2, RAB3A, KAT2B, NUP50-DT,
NOL4L, FRMD4A, BAP1, SPATA2, HELZ, TCAF1, OXSM, PRKAR1B, LUZP6, MTPN, VWA1, FMNL2, ARHGAP5-AS1, RNF123, DHX33, STX16, ZFYVE27, ARMC9, B3GAT3, TYW5, STUB1, PTPA, CEMP1, IQCK, ABL2,
HYAL2, TIMP2, QTRT2, LMTK1, ENO4, NT5DC3, LOC100288162, IGF2BP2, TBC1D14, BORCS8, WDR73, MERTK, EGLN1, GCC1, ZNF746, PHLDA1, ENTPD6, MXI1, FAM174C, SLC25A44, SNORD1C, MOSMO, TTLL4, LOC100132215, PDE12,
PACSIN2, P2RX6, NOAZFP, SNORD1A, FASTKD5, RPUSD3, MKLN1, TMEM17, ANK2, PSAP, NUP50, HOXA5, ACO2, CNP, LOC100130357, BEST1, ZNF768, CREB3L2, DGCR11, SLC26A6, FAM222B, ZNF646, TRAF3IP2, VMA12, GOLGA4,
TNPO3, NACC2, WDFY1, MIR4435-2HG, ACSL3, CITED1, PET117, CEP41, EGFL8, SLC38A6, SCARF2, MIR658, ZNF343, AGK, ANKRD54, LOC100129931, TRIM32, METTL2B, LIF, NAGPA, CDS2, DNAJA4, GLMP, RNF125, KCTD7,
DHX30, SNHG16, NOL6, RARB, TLNRD1, SLC25A16, NLK, ZCCHC4, XPO6, RAI1, DNAJB7, CPOX, ZNF775, TM4SF19, TM4SF19-DYNLT2B, ANTKMT, MIDN, TOP3B, MED15, LOC100505564, PABPC1L, NDUFAF8, TRMU, KLHDC10, ZNF92,
TMEM64, PRKAR1A, DUSP10, CREBL2, TIMMDC1, CALU, ATRN, CTSA, REX1BD, IMMP2L, IL1RAP, FMN1, ZNF14, SIRT7, MTERF1, ZNF655, GASK1B, CFAP20DC, ABHD12, PI4K2A, SAP25, PKLR, PES1, FRG1BP, POM121,
TEAD1, PTAR1, PCNP, ARHGDIA, TFAP2E, MIR4723, SSH1, LOC100506459, RAB5C, ERCC3, CDK2, MKLN1-AS, UBAP1L, MPZ, SHTN1, ARPC1A, TTYH2, ACAA1, SERPINE2, AMZ2, PIDD1, HGS, MLX, UBOX5, GPAT4,
HOXA3, SHISA4, TRIM33, AP5S1, TEKTIP1, RSPH9, ZSCAN25, ZKSCAN1, MBP, PHLDA2, GATAD2A, LZTS2, SNORD17, MRNIP, PRKCD, C1orf216, LOC646778, GIT1, PROSER2-AS1, NDUFB2, CBARP, STXBP1, ZNF197, TSNAX, DTYMK,
FBXO7, TMX4, ARHGEF11, AMMECR1L, DUSP3, FRMD5, TMEM201, CNOT4, RHBDF1, AP5B1, SMG8, ZCCHC9, SPNS1, IFFO1, APOLD1, VPS18, DUSP4, TBC1D20, GMPPB, RAB7A, LOC100294033, RPL23AP82, SDC3, GTF3C1, INVS,
PHLDA3, STX16-NPEPL1, RNASEK, FAM86DP, PLXNB3, SLC44A1, POLR3H, ETV5, TACO1, ZNF771, IMPDH1, RNF31, RAB5B, GLB1L, MFSD12, APTX, REV3L, SBF1, LOC283588, ZNF337, CASP2, AAMP, GPR137B, VEGFB, RPP14,
NPHP3-AS1, TSPAN10, SIRPA, ARHGEF40, ZC3H13, KCNJ13, POM121C, ESF1, NMD3, HPS5, MCAM, MAFG, HMGXB3, LOC100289097, UNK, SLC25A11, LYST, HTATSF1P2, MIR3911, LRWD1, REPIN1, GPX1, CAPN10, FAM219A, TGDS,
PSEN2, NEURL4, SH2B3, SLC16A6, CD63, L3MBTL2, KIRREL1, FASTKD2, FARP2, RNF6, SEC23B, SPSB2, ZNF668, FNDC3A, BICD1, DYNLT4, LINC00963, PMEL, POLR2E, KCNQ1OT1, SEMA6A, PSMB4, ZNF24, ZNF516, DEXI,
XPNPEP3, TAF10, TUBA8, RNF25, MCC, UBTD1, ATP1A1, NGFR, AEBP1, TNFRSF14, ETV4, CTHRC1, TMEM192, PPP6R2, MAP2K2, KLHDC8B, FLYWCH1, PIGM, DNAJC30, ZMAT3, ARNT2, PMS2P3, ZBTB11, PSMB7, TMEM177,
UPP1, MIR590, STIMATE-MUSTN1, IFT56, METTL23, MCM8, CEMIP2, PGS1, TGFBRAP1, ZSWIM8, TM7SF3, C11orf24, RGS5, TIMM50, CYP27A1, CCDC50, BTBD19, ATP6V1E1, MIR1226, CDIPTOSP, NDUFB2-AS1, LOC100507520, BICD2, SPHK1, PLOD3,
COPS7A, HEMK1, LRGUK, TUBB3, RNF185, CTNNB1, RARA, HSPA6, LOC100134091, STK11IP, PMPCA, ZFYVE16, ATP1A1-AS1, MRPL41, LONRF1, TPI1P2, VEPH1, SLC35D2, PLXND1, ZNF595, SLC26A4, ZNF621, ANKRD39, WWTR1, SPRY2,
RBM18, M6PR, PLCG1, FAM131A, PPT2-EGFL8, TMEM182, ACVR1, KLHL41, MITF, NFX1, NAGPA-AS1, ZNF2, RNF20, HPS4, CTSL, CPNE5, ASAH1, NAB2, MIR4653, ARHGAP5, ZMIZ1, PLAT, PLCB4, ZNF394, LYRM9,
SIPA1, CLCN7, TIMM10B, LRCH4, ZGPAT, GPR62, BCL2L13, OSGEPL1, TOLLIP, KREMEN1, NES, MAD2L1BP, KLHL20, ZBTB11-AS1, COL11A2, SLC23A2, KAT14, TRMT2A, SLC25A17, TRAPPC14, MTNAP1, PIP4P2, CSNK1G3, ATG4D, ZDHHC8,
PMEPA1, NSUN5P2, NRSN2, TCIRG1, GNS, NYAP1, ACOT7, LOC100506354, MPG, GPNMB, CA14, RENBP, DPH3, KCTD13, PCYT2, RPTOR, BCAP29, SEMA6B, MRPL12, NDUFA8, MCOLN1, ATP13A1, RELL2, MGAT5, TSR3,
CLCN3, PPM1F, STAG3L4, LINS1, SUPT6H, TMEM259, RELL1, NUP58, MIEF1, MKKS, TSNAX-DISC1, PLEKHH1, LOC100128077, OAF, ZFAND5, ZSWIM8-AS1, ACP7, IFT81, PGF, G3BP2, PLEKHO2, STIMATE, PARN, GREB1, ZNF91,
B4GALT6, MIPEPP3, KANK1, SCN1B, LOC642236, SLC67A1, WDR5B, ZC3HAV1L, LRRN4CL, B3GNT7, KRR1, POLR3F, NDUFS1, TMEM245, RTCB, LUC7L2, LOC728715, INPP5E, MYO10, IGF2R, TMC6, ZNF500, JMJD8, USP36, PRR7,
SH3BP5, SPRED3, FDXR, RTF2, CD22, SH3BP4, CHST11, RASAL2-AS1, SLC38A12, LAMP1, NECAB3, TRPT1, SRGAP2, RHOT2, CHID1, RDH5, ZNF700, WDFY2, WDR26, DOLK, PITPNA, SDF2L1, GFER, ARMC10, OSTM1,
SSBP4, GIPC1, TRAF4, ZFYVE1, ZSCAN32, TBC1D7, DUBR, VAC14, GORASP1, ATP6V1C1, LNX2, NPL, TNKS2-DT, CCDC181, RNF166, ATP6V1B2, CRTAP, ZNF133, ITGA10, KXD1, RETREG2, USP32, TNFRSF19, DMXL2, NEDD4L,
HAGH, PTDSS2, DPF2, SLF2, LATS2, ITPKB, ADGRG1, KIAA0753, WHRN, IP6K1, SURF4, AP3D1, RAB5IF, MYO5A, PHACTR1, USP4, NME1, SNTB2, LRRC23, KHDRBS3, CDKN1A, STARD13, AVPI1, AP1S2, CCND1,
THSD1, EEIG1, SFT2D2, ZNHIT1, TAMALIN, PLBD2, KATNIP, NEAT1, GALNT2, PTTG1IP, ZNF787, UBQLN1, RABIF, NR4A3, MDH1B, GBA2, ZNF654, DNAJA1, LOC100506124, CRELD2, PIM3, LOC100128130, MSI2, PLEKHA3, CCDC88A,
SASH1, DNM3, PRR7-AS1, SPRY4, UHMK1, MICAL1, LOC100506544, FAM53B, GPR19, MICAL3, UQCC5, TTL, PAM16, RNF40, MIA-RAB4B, CHLSN, SPINDOC, NHSL1-AS1, PINX1, STRIP2, AKAP6, TXN2, LOC729162, NME4, VMA22,
GTF3C3, SHROOM2, ZNF263, TMEM128, POLR2F, FITM2, NPIPA1, TANGO2, DVL2, RAB34, ARMC6, RNASEK-C17orf49, LOC100128105, ITPA, GTF2H1, LINC01004, SCUBE3, ZNF70, MCRIP1, PARD6G, DDX42, DUSP6, STAB2, TSSC4, SMPD1,
SLC71A3P, NPC1, MOSPD2, AGPAT1, ZNF304, PLTP, DAG1, SLC11A2, ASB1, RAB4B, USP54, MLXIP, DESI1, B3GNT1, CSNK1D, COQ7, ZNF408, PLEKHA5, PCNX3, HMG20B, LINC00673, TGIF2-RAB5IF, PACC1, WIPI1, UBE2S,
SNRNP25, UFSP1, MGME1, GSTK1, BACE2, ADCK2, SNORD110, MCAT, DCBLD2, ABR, ZNF267, ZBTB38, BSCL2, UBE2M, SQSTM1, CEP170, MRPL17, GGA1, CNBP, TBC1D16, SBNO2, ZBTB49, RAB3IL1, ATOX1, NDEL1,
PLEKHB1, MRPL44, ANKRD53, PROS1, NCOR2, CDC34, POLR2L, NUDT4, ABI2, NCDN, ZNF433, TRIM3, ELP6, TRIM11, ECM1, APMAP, SELENOH, ZNF225, PHF23, BECN1, NDUFAF3, ZNF827, SKIC8, ZMYM5, PXDC1,
CIAO1, SEPTIN9, GULP1, BCAN, NCKAP5L, ATP5F1D, ADAM11, DCDC2B, SLC4A2, SLC27A1, HMGXB4, EXOC8, SMIM30, TYW1, LOC439994, CADM4, KLHL29, THAP6, IWS1, QDPR, MAIP1, SDCBP, SAP130, RFNG, SNX10,
PFKM, TMEM120A, RNF126, LOC100132352, MEX3C, TIGAR, SLC35B2, ATG2A, AZIN2, GPS1, TCAIM, ZC2HC1C, COPRS, MIR4442, LSMEM1, CCDC51, ITGAX, LRRFIP2, SDE2, DUS1L, ZNF200, KLHL22, MGRN1, LHB, CHD4,
CHCHD6, NEK4, SLC66A1, SCO2, PTRH2, SERINC5, IL11RA, LINC01000, FMO4, RIPK4, TMEM101, BRMS1, ZNF526, NDUFAF5, MBLAC1, STT3B, DECR2, FAM20A, URM1, GIGYF2, BAHCC1, ASCC2, LINC00467, POMGNT1, LMF2,
LMLN, ASB6, STRADB, RBAK-RBAKDN, PXN, SRGAP2B, LOC100506458, GNAI2, CEP131, VCF1, RRP9, NMT1, TTC21A, S100A1, MEF2D, KIAA0930, TRIM62, WDR46, MISO1, ADIPOR2, MIR635, NOL12, COQ10B, ZNF440, DNAAF9,
APEH, UQCRC1, ARIH2OS, DZANK1, GPR180, GNPTG, CLASP1, LOC100286925, MST1, AGA, SLC38A7, TIGD4, THBS4, TMED4, SPATA13, NGRN, FOXRED2, EP400P1, FIS1, RBM48, MALSU1, APBB1, XPO4, METTL26, NDUFA10,
CGGBP1, SNORA5A, LCMT1, ELOF1, POPDC2, MRPS7, STAG3, CDK20, DPH3P1, HS1BP3, ZMAT5, CTNS, ANKRD13D, GNE, NSUN3, MAP1LC3B, LOC100506314, TMEM87B, ALS2, TIMM22, POP7, TMEM169, ZNRD2, SGSM3, PXN-AS1,
NAALAD2, UGCG, MALAT1, CYB561D2, TUFM, ISYNA1

Low expression (607):
HDAC2, ERMP1, CCDC6, GUCA1B, ZBTB44, SEPHS1, DDX6, LOC100133315, STPG4, SNORD15A, SEPSECS-DT, CLNS1A, GDI2, DIS3L, RAB6A, SCARNA17, FCHSD2, CCNY, ACRV1, LOC100287896, TAS1R3, CDC42, HAUS4, INSR, INTS4,
RSF1, LRTOMT, ABCB7, IPMK, THAP12, UBE2D1, FADD, NUMA1, AMPD1, MED17, PCBP2, PCF11, RNF121, MIR4707, PNP, RNF169, LOC113230, TMEM123, WAC, DNAH11, EPC1, MB21D2, ZNRF1, CWF19L2, PAFAH1B2,
SLC29A3, BUD13, DPAGT1, RNF214, SOS1, UPF2, HSPA14, SNX31, MLANA, MIP, DLL4, CWC15, EMSY, MPP7, CISD1, POLD3, MRE11, GEMIN2, UBE4A, RBM17, NXPH4, NDUFC2-KCTD14, BCL2L15, TMOD3, B3GNT4,
NKAPD1, CHEK1, RBM7, CATSPER3, SNORD95, USP43, GSE1, LOC285819, MANEAL, PPFIA1, PRPF18, PEX13, LYG1, DNAH5, NSUN6, DAP, ANAPC15, YME1L1, RPS3, SSBP3, EFNA3, DEPTOR, LOC100129216, ARCN1, GP6,
EI24, ATP5F1C, HIKESHI, TLE2, DLAT, CDK1, AGO3, GRIK1, RAPGEF3, ICOSLG, LGALS9, LOC100507546, CCNB2, AAMDC, NSA2, ZNF876P, ATP2C2, HMGB3, BACE1-AS, C4orf36, SCAF11, NDUFC2, EPOP, PABPC1, MIA2,
USP28, SLC37A1, COA4, ARRDC2, ZW10, ABAT, COPS5, RPS25, MUC3B, CCZ1B, ARL17A, CEP57, CNOT1, NEO1, SARNP, MASTL, SRSF4, CUL2, ESAM, MEAF6, FRAT2, ZNF488, ADI1, TAGLN, ADGRG2,
ZNF33A, ZMYND15, ECE2, CDC123, MORC2, TRAPPC4, GNAI3, NET1, JMJD1C, ABI1, RNF26, PPP1R21, FCGBP, RSPH1, BCKDHA, SMG1P7, SOAT2, LAMTOR1, KMT2A, TIMM8B, LOC100294341, HCP5, NFKBID, LOC100507419, FBXL22,
WDR97, CHD5, CACNA1G, CCDC81, PGM2L1, NADK2, ALG9, BTF3L4, CDCA7L, CASZ1, MUC3A, CEBPG, PTPN4, DGAT2, CARINH, LOC100293044, CNOT8, BIRC6, LDHD, LOC100128908, FCHO2, LRFN3, FOSB, RSBN1, LINC03124,
ACAP1, BCR, ADK, RSU1, PODXL, TST, GPN1, NFRKB, ACAT1, SERBP1, MICAL2, GNMT, AKR1A1, ACYP2, OVGP1, SLCO4A1, TRIM7, TTC17, RAB37, FLT3LG, NDC80, EIF3E, NARS2, CENATAC, UNC13A,
PSMD5, UNC5B, TFAM, ZEB1-AS1, COMMD3, C2orf68, SMAD7, CASP4, STT3A, CCDC97, RPL5, EIF3J, EPHB2, BCL7A, KNDC1, SIRT1, SRD5A1, LOC643387, KLHDC3, YWHAQ, IRF1, MAGI1, PWWP2A, GNAL, CFDP1,
MIR4743, SDHD, MLLT10, EED, MPST, ANKRD49, SUV39H2, PPP2R1B, MT-TV, ATF3, DCUN1D5, DDX10, ALPK3, KNSTRN, PPM1B, FRAT1, RTN2, LINC00526, PITRM1-AS1, ELF2, EPB41L4B, TPRKB, RRAGB, SLC12A7, ICE2,
RPAP3, NUDCD2, TAF1D, HDGF, NCAPD3, CEACAM19, VAV2, AQR, NACA, ENY2, LOC100506504, DENND3, MN1, LTO1, NIPBL, THYN1, TET3, NGEF, ATF1, PUS7L, CNOT2, SAXO4, PABPC3, VPS35, KLHDC2,
TNFSF13, XRRA1, CASP7, SNORD18C, CCNI2, ARPC3, AAAS, SUB1, CDC5L, SIPA1L1, RPS6KA2, FBXO4, LY6K, GATA2, PSMG2, CPSF7, LIPT2, PTCH2, KCTD21, CCT6B, CHRAC1, AMN, MIER1, LEMD3, AVIL,
LOC284600, OXTR, SNX19, KHDRBS1, ZNF554, GOLPH3, MSH2, PPP1R13L, SCARNA9, LILRB3, C12orf57, MYCL, PTPN2, STAC3, MTRFR, PRCP, SCFD1, PCK2, MSL3B, WDR70, MUC6, CAMK2N2, CEP295, ZNF141, CTDSP2,
PRIM2, ETS2, LINC01176, MORC2-AS1, PRPH, SLC25A41, UVRAG, FAM168A, PHACTR4, NEBL, ZBTB8A, LINC00667, TATDN1, HNRNPR, KCTD21-AS1, FTSJ1, C11orf71, KATNBL1, RAB18, SH2D3A, ALDH6A1, MMACHC, PAAF1, MSH3, TNFRSF25,
RBM44, APOL6, ALG8, GRID2IP, PYGM, SRRM1, WAC-AS1, CNFN, FBXO34, ACBD7, LCLAT1, VASH2, CCT4, RAD21, FAM86C1P, FAM171A1, SLC8A2, UBE2A, ZNF137P, PKDREJ, TIFA, LOC100288846, RPL4, PRPF38A, PPIH,
BRCC3, LOC649330, TASOR2, NMT2, OSR2, ATP5MG, FYTTD1, AMPD3, EGFR, WNT10B, WHR1, PICALM, GADD45B, GPSM2, SGMS1, MYO1G, TNIP1, SAPCD2, MAGOH, RPS6KA1, PSMG1, CDCA8, PITRM1, HRH1, SLC35F2,
ALG10, ACE, SVBP, DNASE2, SLC38A1, EMC9, MBIP, RHBDL3, RAB30-DT, KIN, BEND7, MUC1, DKC1, NBPF3, PSMA4, MAP3K8, PRKAG2, FBXO21, HNRNPCL1, TTC7A, SFR1, BKGD, ADPRHL1, ACBD5, NUSAP1,
AOX2P, SMNDC1, PHKA2-AS1, EFNA2, OSCAR, LOC100652768, LOC100506634, ATP1A3, CMPK1, DPY30, LTA4H, CCDC163, YARS1, ELP4, GRPEL2, SLCO4A1-AS1, RPL10, LARP4B, SOWAHD, MAP3K5, CFAP68, NFKBIA, CEBPA, SCAMP1, SPCS2,
USP24, ZNF718, ZNF833P, LOC100129924, SRPK1, SCG5, PHYH, FOXO3, DHFR, MTPAP, COL17A1, SIK3, MAPK8, TTC27, CHST15, RAB40B, ASB13, BICRAL, TNS4, KATNA1, TNFSF12-TNFSF13, RPL7L1, NUDT5, MUC4, H3C10,
KANSL2, LOC100505666, RAB11A, RAB30, NFATC3, MED29, LSM2, LOC644762, SIX5, MTHFD2, CDR2L, LINC00933, TGM1, ERMAP, LHPP, SNORA40, ANP32A, KLC4, ASF1B, ASNS, CAMKK2, TET2, MYADML2, EIF2AK2, ATP5IF1,
CUL5, MYO1H, SPATC1L, POC1B-GALNT4, ARTN, PHKA2, RPP40, HSD17B6, LEO1, ZHX2, MIR3656, NPAT, NACA4P, PSMD9, HECA, DNASE1L2, MARVELD2, EIF3M, NASP, GTPBP4, PAK6, ZNF607, PPM1G, SLC6A9, CAMLG,
SULT1A3, CREB3L1, IL15RA, WWOX, TNXB, STX18-AS1, ZBTB42, IL20RB, DAXX, SP6, HINFP, ZNF740, SRSF3, LOC390937, ELFN2, ZNF202, LINC01547, TBCEL, ANKEF1, KIF2C, SLIT1, MRPL48, FAM76B, NSMCE4A, UPK2,
ANKRD36B, REXO2, NRARP, SNORA18, FTX, PLEKHA6, TCP1, EPHA10, DNAJB13, MCU, NCF2, NLRX1, TTK, CAND1, HAUS8, CCNB1, FMR1, TRIM65, OTUD1, LGALS4, TAF3, JDP2, TMEM18, ZNF438, SUPT3H,
LMNB1, CTDSPL2, BTF3, ASCC1, RBM27, MT1F, INHBE
